# PD042921

Organism: Homo sapiens
Source: Probes & Drugs

Targets (6):
- F10 (coagulation factor X): biochemical pActivity 5.05
- F2 (coagulation factor II, thrombin): biochemical pActivity 4.39
- PLAT (plasminogen activator, tissue type): biochemical pActivity 4.2
- PLAU (plasminogen activator, urokinase): biochemical pActivity 5.44
- PLG (plasminogen): biochemical pActivity 4.6
- PRSS1 (serine protease 1): biochemical pActivity 5.19
